regulation of cell fate specification (GO:0042659)
Caenorhabditis elegans, WormEnrichr library GO Biological Process AutoRIF

Set type: genes linked to the term through PubMed papers that mention both

Genes (180):
abi-1, bar-1, bed-3, cam-1, cbp-1, cdc-25.1, cdc-42, cdk-8, ceh-10, ceh-14, ceh-20, ceh-23, ceh-24, ceh-30, ceh-34, ces-1, cic-1, cng-3, cpb-3, cul-1, cwn-1, cwn-2, cyb-3, cyd-1, cye-1,
daf-16, div-1, dlk-1, dpy-22, dsl-1, eel-1, egl-1, egl-13, egl-15, egl-17, egl-18, egl-20, egl-26, egl-43, egl-46, egl-5, elt-1, elt-2, elt-3, elt-6, elt-7, end-1, end-3, eor-1, eor-2,
erm-1, F15E6.3, F46C5.9, fbf-1, fbf-2, fog-1, fog-3, fos-1, fozi-1, gcy-18, gcy-8, gex-2, gex-3, gld-1, gld-2, gld-3, glr-1, hbl-1, hlh-14, hlh-17, hlh-8, htas-1, htz-1, ksr-1, lag-1,
lag-2, let-19, let-23, let-381, let-60, lig-4, lin-1, lin-12, lin-14, lin-15A, lin-17, lin-18, lin-23, lin-25, lin-26, lin-28, lin-3, lin-31, lin-39, lin-40, lin-44, lin-45, lin-48, lin-56, lin-8,
lsy-22, mab-21, mab-3, mab-5, mec-3, med-1, mes-4, mett-10, mex-3, mex-5, mex-6, mig-1, mig-14, mls-1, mls-2, mom-2, mom-5, mpk-1, ndk-1, neg-1, nfya-1, nfyb-1, nfyc-1, nhr-25, nhr-43,
nhr-67, ntc-1, oma-1, osm-11, pal-1, par-5, pax-3, pgl-1, pha-4, pie-1, plr-1, pop-1, pos-1, puf-8, rnf-1, sax-1, sax-7, sel-11, sem-2, sem-4, skn-1, skp-1, sma-9, smp-1, spe-44,
spk-1, sptf-3, sur-2, tbx-2, tbx-35, tbx-38, tbx-43, tbx-9, tlp-1, tra-1, ttx-1, ttx-3, unc-129, unc-130, unc-25, unc-30, unc-37, unc-40, unc-47, unc-53, unc-6, unc-62, unc-75, unc-86, vab-23,
vab-3, wve-1, zen-4, zfp-1, ztf-17
